TG(16:0/22:4(7Z,10Z,13Z,16Z)/20:5(5Z,8Z,11Z,14Z,17Z))
Homo sapiens, Harmonizome dataset HMDB Metabolites of Enzymes

Link: http://www.hmdb.ca/metabolites/HMDB44441
Set type: metabolite
Association: protein-metabolite associations by manual literature curation
Measurement: association by literature curation

Genes (34):
- APOA1 (apolipoprotein A1)
- APOA4 (apolipoprotein A4)
- APOA5 (apolipoprotein A5)
- APOB (apolipoprotein B)
- APOC3 (apolipoprotein C3)
- APOE (apolipoprotein E)
- CD36 (CD36 molecule (CD36 blood group))
- CEL (carboxyl ester lipase)
- CES1 (carboxylesterase 1)
- CETP (cholesteryl ester transfer protein)
- CPT1A (carnitine palmitoyltransferase 1A)
- CPT1B (carnitine palmitoyltransferase 1B)
- CPT2 (carnitine palmitoyltransferase 2)
- DGAT1 (diacylglycerol O-acyltransferase 1)
- DGAT2 (diacylglycerol O-acyltransferase 2)
- LIPA (lipase A, lysosomal acid type)
- LIPC (lipase C, hepatic type)
- LIPE (lipase E, hormone sensitive type)
- LIPF (lipase F, gastric type)
- LIPG (lipase G, endothelial type)
- LPL (lipoprotein lipase)
- MGLL (monoglyceride lipase)
- MOGAT1 (monoacylglycerol O-acyltransferase 1)
- MOGAT2 (monoacylglycerol O-acyltransferase 2)
- MOGAT3 (monoacylglycerol O-acyltransferase 3)
- MTTP (microsomal triglyceride transfer protein)
- P4HB (prolyl 4-hydroxylase subunit beta)
- PLB1 (phospholipase B1)
- PNLIP (pancreatic lipase)
- PNLIPRP1 (pancreatic lipase related protein 1)
- PNLIPRP2 (pancreatic lipase related protein 2 (gene/pseudogene))
- PNPLA3 (patatin like domain 3, 1-acylglycerol-3-phosphate O-acyltransferase)
- PNPLA4 (patatin like domain 4, phospholipase and triacylglycerol lipase)
- SLC27A1 (solute carrier family 27 member 1)
